Organism: Homo sapiens
Source: DGIdb

Targets (22):
- AQP4 (aquaporin 4): DTC
- CACNA1H (calcium voltage-gated channel subunit alpha1 H): PharmGKB
- CYP1A2 (cytochrome P450 family 1 subfamily A member 2): DTC
- CYP2C19 (cytochrome P450 family 2 subfamily C member 19): DTC
- CYP2C9 (cytochrome P450 family 2 subfamily C member 9): DTC
- CYP2D6 (cytochrome P450 family 2 subfamily D member 6 (gene/pseudogene)): DTC
- CYP3A4 (cytochrome P450 family 3 subfamily A member 4): DTC
- HLA-C (major histocompatibility complex, class I, C): PharmGKB
- HLA-DQB1 (major histocompatibility complex, class II, DQ beta 1): PharmGKB
- HLA-DRB1 (major histocompatibility complex, class II, DR beta 1): PharmGKB
- PPT1 (palmitoyl-protein thioesterase 1): NCI
- SCN10A (sodium voltage-gated channel alpha subunit 10): blocker; ChEMBL
- SCN11A (sodium voltage-gated channel alpha subunit 11): blocker; ChEMBL, TTD
- SCN1A (sodium voltage-gated channel alpha subunit 1): blocker; ChEMBL, PharmGKB
- SCN2A (sodium voltage-gated channel alpha subunit 2): blocker; ChEMBL, PharmGKB, TdgClinicalTrial
- SCN3A (sodium voltage-gated channel alpha subunit 3): blocker; ChEMBL
- SCN4A (sodium voltage-gated channel alpha subunit 4): blocker; ChEMBL
- SCN5A (sodium voltage-gated channel alpha subunit 5): blocker; ChEMBL
- SCN7A (sodium voltage-gated channel alpha subunit 7): blocker; ChEMBL
- SCN8A (sodium voltage-gated channel alpha subunit 8): blocker; ChEMBL
- SCN9A (sodium voltage-gated channel alpha subunit 9): blocker; ChEMBL
- UGT2B15 (UDP glucuronosyltransferase family 2 member B15): PharmGKB

Compound: LAMOTRIGINE
